microRNA set: GO0051896 regulation of protein kinase b signaling cascade
Species: Mus musculus
Database: miEAA, miRWalk GO mature

microRNAs (10):
- mmu-miR-149-5p
- mmu-miR-15a-5p
- mmu-miR-181a-5p
- mmu-miR-223-3p
- mmu-miR-24-3p
- mmu-miR-324-3p
- mmu-miR-340-5p
- mmu-miR-34b-5p
- mmu-miR-7b-5p
- mmu-miR-9-5p
